Organism: Homo sapiens
Source: Harmonizome dataset GO Biological Process Annotations 2015
Set type: biological process

Genes (7):
PEX13, PEX16, PEX5, PEX5L, RAB7A, SNX3, STXBP3

Gene set: protein to membrane docking
The initial attachment of a protein to a target membrane, mediated by a proteins protruding from the target membrane. Docking requires only that the proteins come close enough to interact and adhere. (Gene Ontology, GO_0022615)
Link: http://amigo.geneontology.org/amigo/term/GO:0022615
